Pathway: glycogen storage disease type Ib pathway
Species: Rattus norvegicus
Database: Rat Genome Database Pathway Ontology annotations
Description: One of the two forms of the type I glycogen storage disease pathway involving glucose-6-phosphate, here due to mutations affecting the glucose-6-phosphate transporter. It is characterized by the accumulation of glycogen in particular organs and tissues.
Identifier: PW:0001993
Synonyms: glucose-6-phosphate transport defect pathway; glycogen storage disease pathway, type IB
Parent terms: is a glycogen storage disease pathway
Evidence codes: ISO sequence orthology

Genes annotated directly: ISO from SMPDB (22):
- Aldoa (aldolase, fructose-bisphosphate A)
- Aldoart2 (aldolase 1 A, retrogene 2)
- Bpgm (bisphosphoglycerate mutase)
- Eno1 (enolase 1)
- Fbp1 (fructose-bisphosphatase 1)
- G6pc1 (glucose-6-phosphatase catalytic subunit 1)
- Galm (galactose mutarotase)
- Gapdh (glyceraldehyde-3-phosphate dehydrogenase)
- Gpi (glucose-6-phosphate isomerase)
- Hk2 (hexokinase 2)
- Mdh2 (malate dehydrogenase 2)
- Mpc1 (mitochondrial pyruvate carrier 1)
- Pank1 (pantothenate kinase 1)
- Pc (pyruvate carboxylase)
- Pck1 (phosphoenolpyruvate carboxykinase 1)
- Pgam1 (phosphoglycerate mutase 1)
- Pgam2 (phosphoglycerate mutase 2)
- Pgm1 (phosphoglucomutase 1)
- Slc25a11 (solute carrier family 25 member 11)
- Slc2a2 (solute carrier family 2 member 2)
- Slc37a4 (solute carrier family 37 member 4)
- Tpi1 (triosephosphate isomerase 1)
